Disease: hyperprolinemia type 2
Species: Homo sapiens
Database: Alliance of Genome Resources disease annotations
Description: A hyperprolinemia that has material basis in homozygous or compound heterozygous mutation in the pyrroline-5-carboxylate dehydrogenase gene on chromosome 1p36.
Identifier: DOID:0080543
Synonyms: 1 alpha pyrroline-5-carboxylate dehydrogenase deficiency; 1-pyrroline-5-carboxylate dehydrogenase deficiency; deficiency of pyrroline-5-carboxylate reductase; HPII; hyperprolinemia type II; HYRPRO2
Parent terms: is a autosomal recessive disease; is a hyperprolinemia
Evidence codes: IAGP association of genotype and phenotype; IEA electronic annotation

Associated genes (1):
- ALDH4A1 (aldehyde dehydrogenase 4 family member A1): implicated via orthology, IEA based on Aldh4a1 (Mmu), P5cdh1 (Dme) | implicated, IAGP
